Gene list: RNA polymerase II, core complex
Species: Homo sapiens
Database: Harmonizome dataset COMPARTMENTS Text-mining Protein Localization Evidence Scores 2025
Link: http://amigo.geneontology.org/amigo/term/GO:0005665
Set type: cellular component
Association: protein-cellular component associations from automated text-mining of biomedical literature
Measurement: association by text-mining

Genes (1000):
CDK9, POLR2A, JAG2, SUPT5H, CCNT1, CDK7, TCEA1, GTF2B, TCEA2, TCEA3, SUPT4H1, POLR2C, SUPT6H, H3-3B, CTCF, H3-4, H3-5, H3-7, TBP, BRD4, SETX, RBM8A, POLR2D, SSU72, HEXIM1,
CDK12, PCF11, CTDP1, SETD2, CCNT2, UVSSA, POLR2G, ERCC3, XRN2, H2BC21, CHIA, CDK8, POLR2I, EP300, H2AZ1, MYC, NELFE, POLR2B, ERCC6, H2AC20, H2AC19, CCNH, MEPCE, LARP7, SUPT16H,
CDK13, CCNK, CPSF3, RPS5, SETD1A, KAT2B, AFF4, RPAP2, NRDC, IWS1, SMARCA4, POLR2J, CHD1, INTS11, SRSF1, EXOSC10, BRCA1, KAT2A, XPA, TP53, RAD21, DROSHA, POLR2F, ELL2, DICER1,
RNF20, LSM2, SRSF2, HDAC1, EZH2, CTR9, POLR2E, POLR2H, WDR82, CDK19, HEXIM2, TAF1, YY1, MORF4L1, CSTF2, ATM, GAPDH, CCNC, PRKDC, RECQL5, H4C7, TOP1, ERCC2, LEO1, SSRP1,
HDAC9, RPRD1B, MTREX, NELFB, TP53BP1, ELL, CSTF1, MED12, MLLT1, INTS9, RTF1, PYCR1, HNRNPC, INTS1, CPSF2, GTF2F1, DHX9, CXCL1, DOT1L, CTCFL, CDK2, RPRD1A, SMARCA2, MED13, U2AF2,
GPN1, PAPOLG, ELOA2, GTF2H1, POU5F1, CDC73, BRD2, POLR2K, NXF1, RAD51, MED14, ELOF1, XRN1, PAPOLB, INTS4, PAPOLA, EHMT2, THOC2, INTS3, ESR1, KMT2A, GTF3C1, KAT5, HDAC2, RNF2,
INTS6, SUV39H1, HTATSF1, GPN3, MED26, CCNL2, CPSF6, MED18, PARP1, ERCC1, ELOA, GTF2H4, NANOG, DGCR8, CSTF3, KDM1A, PCNA, DDB2, SUB1, SMARCA5, HNRNPDL, DIS3, MLLT3, DNMT1, HDAC3,
GTF2E1, DDB1, CDK1, SUZ12, CPSF1, INTS13, TCERG1, FOS, RAD23B, XRCC6, H2BC1, WDR5, AGO2, DDX5, H1-0, NCBP1, MED15, AGO1, MED17, GPN2, PSIP1, H2BW2, SLCO6A1, H2BW1, BRCA2,
H2BC5, SOX2, METTL3, H2BC9, H2BK1, NONO, INTS14, H2BC13, H2BC12L, H2BC18, INTS8, H2BC14, H2BC17, H2BC3, ALYREF, H2BC11, H2BC26, H2BC15, BARD1, H2BC12, SMARCA1, H2BC4, H2AX, HNMT, RAD52,
SMC3, SFPQ, FUS, GTF2H5, NCBP2, XAB2, KHDRBS1, POLR2L, DDX39B, RBBP8, MCL1, ERCC8, PPP1R10, CHEK1, SYMPK, EWSR1, AFF1, FOXA1, CCND1, BRD3, PABPN1, MED8, PHAX, XRCC5, NIPBL,
TOP2A, CHEK2, SCAF8, YTHDC1, GTF2H2, LGALS4, SRRT, DNMT3A, TRIM28, MYCN, BANF1, MDFIC, KDM6A, CREBBP, CBX5, HNRNPA1, MDC1, KMT2C, TAF3, POLR2M, RBMX, DNMT3B, RBM7, XRCC4, CENPA,
HNRNPL, PCIF1, ZNF143, INTS5, PRMT5, INTS12, HNRNPU, MED23, RAD50, CBX3, HNRNPK, CTDSP1, DDX56, HDAC8, WDR33, DNAH8, TAF2, TAL1, USP7, RBBP5, ZCCHC7, SPI1, SRCAP, CPSF4, SNRNP70,
MDM2, CD4, PIWIL1, RUNX1, GTF2F2, PABPC1, CDK4, SIRT1, CFAP20, SRSF3, CDPF1, PIWIL4, LOC102723407, MED6, SCAF4, CLCF1, HMGN1, NUDT21, SKIC8, RBPJ, CTDSPL2, CDK6, KLF4, STUB1, MYOD1,
ZCCHC8, RNF168, E2F1, DNAJC5, EXOSC3, RNF8, AREG, FBL, JARID2, ZFC3H1, THOC1, NCOR1, PRMT1, ISYNA1, GTF2H3, UPF1, PRPF40A, HSPA4, ENY2, CARM1, BTAF1, JUN, TAF7, KDM5A, CHD4,
BDP1, NSD1, TDRD3, SERPINA2, EXO1, HOXA9, GATA1, TET1, TAF4, FANCD2, XRCC1, BRDT, MED7, KDM4A, RPRD2, NEDD4L, CPSF7, METTL14, DDX17, EGR1, SIN3A, XPO5, NFKB1, MED19, MECP2,
INTS10, SMC1A, CTNNB1, MED22, KDM6B, MNAT1, RNPS1, SRSF10, FEN1, SETDB1, NUP98, CUL4A, ASH2L, PHGDH, XPO1, BABAM2, POLR1H, NSD2, ETS1, MED31, RUVBL1, MED29, TNF, CCNA2, NEDD4,
POTEF, NUCB1, CREB1, POLR3K, NPM1, THOC3, RELA, SIRT2, HNRNPA2B1, DDX1, ELAVL1, KDM5B, UBE2I, CHD7, PNKP, HSP90AA1, ZC3H4, CCNA1, ZNF326, CMTR1, MED27, KDELR2, SETD1B, DCP2, LMNB1,
AKT1, GREB1, ZNF569, RUVBL2, HSP90AB1, PGK1, OGG1, TMC6, HCFC1, KDM2B, TOP3B, ABL1, MYB, CETN2, STAT3, CNOT4, TOP2B, U2AF1, SNRPA, SUMO1, AICDA, MED21, ZMYND8, INTS2, CCNL1,
TAF6, SDHC, ARID1A, POLR1B, THRAP3, CTDSP2, POLR3D, MTOR, SLC7A6OS, SMARCB1, RPAP3, ATRX, AGO4, WRN, SNW1, HNRNPH1, EP400, CHD8, PPP1R8, SIRT6, RCOR1, ALKBH5, DHX16, EED, ZNF629,
ZNF763, ZNF44, ZNF501, ZNF436, CLEC14A, ELP3, FTO, RBBP6, FBF1, JMJD6, KLF1, BCL2, LRIG1, WAPL, NAB2, PIK3CA, DDX23, WTAP, EIF4A3, YTHDF2, RBX1, HJURP, RING1, TAF10, TRRAP,
IGF2, RNF40, ZPR1, POLI, EIF4E, APEX1, PTER, PTEN, TAF11, INO80C, PXDN, HDGFL2, SEC14L3, PXDNL, SMARCC1, PTBP1, TDG, NRDE2, BCL11B, CDKN2A, CUL3, MAF1, NR3C1, TAF12, ESRRB,
PIK3CG, MED11, XPC, SAFB, MED9, CLSTN1, RBMXL1, EXOSC9, MED20, YBX1, STN1, PCGF1, CXXC1, SNRPC, CUL5, FOSL1, PIK3CB, EGF, UBTF, TGFB1, SMN2, RBM23, HIF1A, CNOT1, VIRMA,
ASCC3, MATR3, SF3B1, BCL2L1, PAICS, THOC5, TAF5, TARDBP, EGFR, COMMD3-BMI1, CHD6, THOC6, RTRAF, AURKB, MED13L, SRSF7, TFF1, AQR, DAND5, SLBP, SMN1, PPP1CA, HNRNPH2, MED16, TOP1MT,
CASP3, CEBPA, YTHDF3, YTHDF1, NEIL1, H1-2, HNRNPM, MAZ, RNASEH1, STAT1, ZUP1, TFPI, DXO, NFYA, BMAL1, USF1, TENT4A, RBBP4, RSF1, TAF9, HIRA, GADD45A, DR1, PAX5, HPRT1,
PBRM1, EEF1A1, NELFCD, ADAR, PIF1, TET2, SRSF6, PPM1G, SEM1, GATA3, ELP4, PAXIP1, GATA2, SMARCAD1, CTDSPL, SNAPC1, CBX1, CDK10, EZH1, SART3, H1-3, POLRMT, RECQL, RAD18, CDK5,
RNASE7, KDM5C, IGF2BP1, TCHP, CCNB1, GATA4, TBL1X, HOXA7, IRF4, CNOT2, TDP1, IFNG, SAMD4A, ANXA5, ELOB, CLOCK, PSPC1, ATRIP, FMR1, PPEF1, IKZF1, EFTUD2, REST, JUND, DHFR,
ERCC4, METTL16, MED30, ADH1A, MYOG, ASH1L, ZC3H13, NPAS4, VCP, INTS7, FOXO3, FANCI, GLYATL1, DDX39A, HNRNPLL, TERT, MLLT10, IL2, TRAPPC5, UNG, CENPC, ERBB2, MAT2A, POLL, THOC7,
YTHDC2, MEIS1, KAT6A, CHD3, BPTF, DEFB1, IFNB1, RYBP, FOXM1, MAPK3, FOXO1, CBX2, PRPF3, SMG1, CDKN1B, KDM2A, SRRM1, APOBEC3G, PHF8, KAT7, MBNL1, TOPBP1, PLK1, KHSRP, DYRK1A,
PIAS1, FOXA2, MED10, URI1, ZMYND11, SUPT20H, PNN, CDC27, FAM120C, RNMT, NCBP3, BAZ1A, FANCM, LIG4, NUP153, IL6, HNRNPD, RPS6KA5, TARBP2, EIF4G1, CETN1, CENPB, TCF7L1, PRMT6, CNOT6,
PARN, RRM1, RPL30, PHF3, POLR1D, LEF1, NSD3, MUS81, HDGFL3, NFKBIA, TCF12, DAXX, CYLD, LMNB2, SF1, POLR3A, KDM4C, GLI2, ILF3, SND1, EHMT1, DKC1, DIS3L2, SGF29, SLC22A3,
CDK11B, RBM26, CD44, L3MBTL1, MPHOSPH8, MAU2, CD8A, BLTP2, DHX15, ATF3, AFF2, IGF2R, RB1, RRM2, COIL, IRF3, GTF2I, STAT5B, XIAP, STAT5A, HNRNPF, UHRF1, ATXN7, SF3A2, UPF2,
AGO3, CDA, BCL2L11, AEBP2, MXI1, SNRPA1, TNRC6A, SMAD3, ERCC5, CAMKMT, RPL13A, BRD7, PRPF19, ALKBH1, TRA2B, MSH3, NEIL2, DPY30, PDLIM5, CDC6, HBB, NCOA3, TBPL2, UIMC1, CDYL,
DNMT3L, DDX3X, RPL3, SETD7, GTF3A, PER2, CDK11A, NXT1, UBLCP1, CNOT3, PRDM14, SRC, EBF1, MED12L, CCR5, KDM3A, RRN3, FGFR2, TUT1, FIP1L1, ICE1, GSK3B, PRDM2, PML, TBX3,
ARID1B, CELA1, SIRT7, FBP1, ASCC1, FANCA, SKP1, SAP30, MEN1, HOXB9, MAPK1, RARA, H2AZ2, HDAC4, NELFA, KMT2E, RPLP0, LMO2, INS, RAD9A, CCAR2, DNA2, EIF2AK2, LUC7L, NHEJ1,
NOTCH1, EPC1, SPO11, TAF8, CTBP1, BRIP1, PIH1D1, WEE1, TIA1, PCGF2, RBM15, KDM4B, TASOR, CDC5L, H1-4, USPL1, TERF1, PHF19, MMUT, SMYD2, GNL1, NF1, PALB2, USP11, CDC25A,
MAGOHB, CRY1, KMT5A, C1D, ZNF638, SNRNP200, DRAP1, CBX7, HDAC6, CXCL8, RIGI, PGR, SLC6A4, ZBED1, H2AB1, ZC3H8, IRF1, E2F4, EXOSC4, KAT8, RPAP1, BCL6, POLR3C, CEBPB, CUL1,
LIF, SIN3B, CDK3, PPM1A, BRD9, MBD4, CHTOP, BIVM-ERCC5, FZR1, RBM14-RBM4, PPARG, SF3B3, SRSF9, NCOA6, SMYD3, CDKN2B, BATF, DDX47, DDX46, BTBD19, CNOT9, ANKRD37, CSDC2, POLR3G, ACIN1,
SF3B2, PDS5A, FXN, ALKBH3, SMAD2, BIRC5, ASF1A, HNRNPUL1, ZBTB33, MSL3, SMG6, H1-10, SRF, SMARCC2, SRSF5, RECQL4, LIN28B, EGR2, CCND2, KCNQ1, STAG2, WRAP53, YAP1, SRRM2, POLR1A,
SNAI1, KMT2D, TET3, TNPO1, NTHL1, KMT5C, MSH2, CBLL1, GTF2E2, PMEPA1, FBXW7, SETMAR, ZEB1, DDX6, MAFK, SAP18, POLR1F, MATN3, NOP58, UBE2A, CDK16, RNF7, IL1B, ZFX, ACOT1,
POLR3F, SAMHD1, LGALS7B, CDC7, DHFR2, HOXA10, NOP56, INTS6L, SMC5, KAT6B, HOXA6, BAZ1B, MSH6, RBBP7, NR1D1, GOLPH3, CCNE1, PSMC5, KDM4D, RBM25, TAF9B, PSTPIP1, PPP1CB, CD28, STAU1
